tRNA binding (GO:0000049)
Danio rerio, FishEnrichr library GO Molecular Function 2018

Set type: genes annotated to a Gene Ontology molecular function

Genes (16):
- aars1 (alanyl-tRNA synthetase 1)
- aars2 (alanyl-tRNA synthetase 2, mitochondrial (putative))
- aimp1a (aminoacyl tRNA synthetase complex interacting multifunctional protein 1a)
- aimp1b (aminoacyl tRNA synthetase complex interacting multifunctional protein 1b)
- alkbh8 (alkB homolog 8, tRNA methyltransferase)
- ctu1 (cytosolic thiouridylase subunit 1 homolog (S. pombe))
- eif2a (eukaryotic translation initiation factor 2A)
- nat10 (N-acetyltransferase 10)
- nsun2 (NOP2/Sun RNA methyltransferase 2)
- ptcd1 (pentatricopeptide repeat domain 1)
- si:ch211-153b23
- trmt9b (tRNA methyltransferase 9B)
- tyw5 (tRNA-yW synthesizing protein 5)
- xpot (exportin, tRNA (nuclear export receptor for tRNAs))
- yars1 (tyrosyl-tRNA synthetase 1)
- yrdc (yrdC N(6)-threonylcarbamoyltransferase domain containing)
